Organism: Xenopus laevis
Source: Alliance of Genome Resources disease annotations
Evidence codes: IEA electronic annotation

Associated genes (2):
- phc1.L (polyhomeotic homolog 1 L homeolog): implicated via orthology, IEA based on PHC1 (Hsa)
- phc1.S (polyhomeotic homolog 1 S homeolog): implicated via orthology, IEA based on PHC1 (Hsa)

Disease: primary autosomal recessive microcephaly 11
A primary autosomal recessive microcephaly that has material basis in homozygous or compound heterozygous mutation in the PHC1 gene on chromosome 12p13.
Identifier: DOID:0070287
Synonyms: MCPH11; PHC1-RELATED CONDITION
Parent terms: is a autosomal recessive primary microcephaly
